Cell type: Regulatory T(Treg) cell, Sciatic nerve
Species: Mus musculus
Database: CellMarker 2.0
Cell Ontology: CL:0000815
Papers: Pathogenic TNF-α drives peripheral nerve inflammation in an Aire-deficient model of autoimmunity. Proceedings of the National Academy of Sciences of the United States of America 2022 (PMID 35058362)
Tissue: Sciatic nerve
Condition: normal

Marker genes (4):
- Cd3e (CD3 antigen, epsilon polypeptide): experiment (PMID 35058362)
- Cd4 (CD4 antigen): experiment (PMID 35058362)
- Ctla4 (cytotoxic T-lymphocyte-associated protein 4): experiment (PMID 35058362)
- Foxp3 (forkhead box P3): experiment (PMID 35058362)
